Organism: Homo sapiens
Source: Enrichr library Elsevier Pathway Collection
Set type: genes taking part in a curated pathway
Resource: http://www.transgene.ru/disease-pathways/

Genes (19):
TP53, STAT3, REL, DAXX, ATR, ESR1, MYCN, CTNNB1, ETS1, NFKB1, SP1, CEBPB, EP300, ATRX, MYC, RB1, E2F1, TERT, GLI1

Set: Proteins with Altered Expression in Cancer-Associated Enabling of Replicative Immortality
